# interleukin-18 binding

Organism: Bos taurus
Source: Gene Ontology annotations
Aspect: molecular function
Evidence codes: IEA electronic annotation

Binding to interleukin-18.

Genes annotated directly (2):
- IL18BP (interleukin 18 binding protein): enables, IEA
- IL18R1 (interleukin 18 receptor 1): enables, IEA

Identifier: GO:0042007
Synonyms: IL-18 binding
Parent terms: is a cytokine binding
